Organism: Homo sapiens
Source: Alliance of Genome Resources disease annotations
Evidence codes: IAGP association of genotype and phenotype; IEP expression pattern

Associated genes (5):
- ACTB (actin beta): implicated, IAGP
- BMPR1A (bone morphogenetic protein receptor type 1A): implicated, IAGP PMID:11536076
- HMGA2 (high mobility group AT-hook 2): implicated, IAGP PMID:8954805
- MIF (macrophage migration inhibitory factor): marker, IEP PMID:18074864
- SMO (smoothened, frizzled class receptor): implicated, IAGP

Further genes annotated to more specific terms (20):
- TUBB (tubulin beta class I)
- MTOR (mechanistic target of rapamycin kinase)
- KLLN (killin, p53 regulated DNA replication inhibitor)
- FLNA (filamin A)
- PIK3CA (phosphatidylinositol-4,5-bisphosphate 3-kinase catalytic subunit alpha)
- SEC23B (SEC23 homolog B, COPII component)
- GLI3 (GLI family zinc finger 3)
- EIF4EBP1 (eukaryotic translation initiation factor 4E binding protein 1)
- IFNG (interferon gamma)
- PTEN (phosphatase and tensin homolog)
- TSC2 (TSC complex subunit 2)
- TSC1 (TSC complex subunit 1)
- AKT1 (AKT serine/threonine kinase 1)
- MMP9 (matrix metallopeptidase 9)
- BMP4 (bone morphogenetic protein 4)
- GLI2 (GLI family zinc finger 2)
- MAPRE2 (microtubule associated protein RP/EB family member 2)
- WDPCP (WD repeat containing planar cell polarity effector)
- RHEB (Ras homolog, mTORC1 binding)
- RHEBL1 (RHEB like 1)

Disease: hamartoma
A benign neoplasm characterized by disorganized tissue formed by a mixture of cells native to a particular anatomical location.
Identifier: DOID:3462
Synonyms: hamartomas; hamartomatous polyp
Parent terms: is a benign neoplasm
Child terms with annotated genes: hamartoma syndrome (15); congenital heart defects, hamartomas of tongue, and polysyndactyly (1); multiple benign circumferential skin creases on limbs (2); Pallister-Hall syndrome (2)
